# muscular atrophy

Organism: Homo sapiens
Source: Harmonizome dataset DISEASES Text-mining Gene-Disease Association Evidence Scores
Set type: disease
Association: gene-disease associations from automated text-mining of biomedical literature
Measurement: association by text-mining

Genes (414):
SMN2 SMN1 FBXO32 NAIP MSTN IGHMBP2 DMD DDX20 MYOD1 AR IGF1 MYOG YIPF1 COIL GEMIN6 GEMIN5 GEMIN7 STRAP TRIM63 GTF2H2 BICD2 GARS1 GEMIN4 UTRN FOXO1
TRPV4 GEMIN8 LIX1 UBE2H PLS3 MAP1B ZPR1 CAPN3 EMD APPL1 SERF1B SERF1A FOXO3 AKT1 DCD EIF3F GHRL MTOR CHODL HNRNPA1 INS UBE2E2 CAPN2 UBE2D4 SMNDC1
CELF1 DYSF CTRL DYNC1H1 FST USP19 MBNL1 MYF5 UBE2S TNF PAMR1 CTSL MYH6 RDH11 TPP2 UBE2E1 CASP3 FBXO40 DNM2 ANKRD2 CST7 AKIRIN1 WFIKKN2 UBE2E3 IL15
NR3C1 SGCD UBE2G2 DMPK RING1 PMP22 PAX7 TRA2B CAV3 FKTN ALB UCP3 EIF4EBP1 CKM LMNA EXOSC3 HDAC9 DDX47 SCO2 UBA1 CS HEXA CTSB LAMA2 PHAX
VRK1 FUS SNRPD1 UBE2T MYOZ1 SLC38A2 MYH4 AGRP UBE2A IL6 DNAH8 NOL6 DCTN1 UBE2I CARM1 HTRA2 TPRKB DCP1B CNTF TNFRSF12A SGCG TLL2 MUSK GAA LSM4
USPL1 HNRNPR PRKN SOD2 KDSR USP14 SETX MPZ CAST PIK3C2A DEXI TDRD3 CASQ1 ACTG1 SRSF1 SGCA UBE2L3 FSD2 ACTB UBE2D2 RPS6 LSM6 FKRP NKX6-2 PYGM
UBE2N HNRNPDL FBXO38 SRSF9 DDIT4 RPS6KB1 DAG1 PYGB PRMT5 BNIP3 SNRPD2 PYGL LAS1L GJB1 ABT1 IRS1 HNRNPC GMEB1 SIX5 CASQ2 RNF5 SGO2 MFN2 CNBP TRIM32
TGFB1 CRP AASS GNE HSCB WDFY1 CBS UBE2C UPF1 ATP2A1 HSPB8 CHAT BICD1 CTDP1 GDNF MUL1 GYG1 TTN BSCL2 CRIPT CEBPD FSD1 UBE2K FBLL1 TFB2M
DCP2 POMC EXOSC8 YIPF7 HDAC4 ATXN2 PIK3C3 EIF2S1 MFN1 ZNF512B ATG12 CTSS ACVR2B SAMD4A GPR162 LEP COX6A1 TARDBP BAX DDX19B MYOT CACNB3 ANKRD1 GLUL MYBBP1A
MYBPC1 BECN1 VPS54 BCS1L HSPB1 GTF3C1 PRMT2 MYBPH HIBADH BDP1 PFKM IGFBP3 BBOX1 TFB1M LSM2 HSPB3 GHSR EIF5 NFKBIA PSMD4 IGFBP5 MTM1 HDAC6 SMURF1 PABPN1
SPTLC1 XIAP NTF3 CTF1 TFAM WRAP53 VPS26A CAMP ELAVL4 INCA1 ACTA1 CTSD NXF5 EEF1A2 PPIF MNX1 ANK1 PARN MYBPC2 DCPS RAB6A MAP4K3 TNFRSF1A CRH NOTCH1
TPM1 HTT PEG3 CPSF1 ZBTB25 SOD1 SMAD3 PLIN4 GRB10 TIAL1 MAPK14 KRIT1 C3orf18 BIRC2 LY6D RELA GDF11 PPARG GM2A NRXN2 AAAS MAPT TLL1 BCAT2 LNPEP
POLDIP3 NGDN LMNB1 RNF31 ELAVL2 SIRT1 DGUOK MAP3K5 UBE2D1 STAT3 MB ELAVL1 MAP1LC3B RAD23B TTR SRPX PTMS TBCE ATXN3 COL6A1 SOCS3 NNMT NASP EP300 HPCA
SMAD2 TBC1D24 USP2 VPS4B SULT2B1 NEK6 IL1B CHKA EEF1D ISL1 TIA1 PKM ACIN1 TPM2 SLMAP RPS6KA1 HNRNPM YWHAQ MYH7 MYL1 NFIL3 FOXP2 ELP3 TCERG1 OBSCN
UBA52 CORT PRSS12 ALS2 BIRC3 UCP2 CRYAB SLC38A5 NXF2 NXF2B EIF4G1 TNNI2 SPECC1 NPAS4 DTNB MRI1 FOXO6 MATR3 JUN SLC39A2 NEDD4 CHKB RYR1 OGT CCNF
CKMT2 RLN2 PAX3 CFL1 MYEF2 IGFBP2 TGS1 PTBP1 INSR CST3 MDH1 YARS1 FGD1 PROP1 TMSB4X NGF NDN KHDRBS1 WNT2 NEB CYP4V2 AGPAT2 UNC13A SUCLA2 HEXB
NEUROG2 AHNAK MYH3 DES EIF4E TRIM72 HSPA4 KLF15 PNPLA6 AGL CFL2 BDNF MAPK1IP1L CACNB4
